Pathway: BIOCARTA_FOSB_PATHWAY
Species: Rattus norvegicus
Database: MSigDB C2, Enrichment Map gene sets
Note: members projected from human orthologs

Genes (4):
Jund Gria2 Ppp1r1b Cdk5
